# L-arginine transmembrane export from vacuole

Organism: Candida albicans SC5314
Source: Gene Ontology annotations
Aspect: biological process
Evidence codes: IEA electronic annotation

The directed movement of L-arginine out of the vacuole, across the vacuolar membrane.

Genes annotated directly (1):
- AVT4 (Avt4p): acts upstream of or within, IEA

Identifier: GO:1990818
Parent terms: is a amino acid transmembrane export from vacuole; is a L-arginine transmembrane transport
